Organism: Homo sapiens
Source: Enrichr library Jensen COMPARTMENTS
Set type: proteins located in a subcellular compartment
Resource: http://compartments.jensenlab.org/

Genes (84):
ADD3, AGO3, AURKA, AURKB, AURKC, BLM, BRCA1, BRCA2, BRD4, BUB1, BUB1B, CCNB1, CCNB1IP1, CDX2, CENPA, CENPC, CHEK1, CHMP1A, DMC1, DSN1, FKBP6, H2AX, HORMAD1, HORMAD2, HSPA2,
HUS1, HUS1B, INCENP, KASH5, KIFAP3, KMT5B, KMT5C, LRPPRC, MIS12, MIS18BP1, MLH1, MLH3, MSH5, NCAPD2, NCAPD3, NDC80, NEK2, NIFK, NOL6, P3H4, PLK1, PMS1, RAD1, RAD21, RAD21L1,
RAD50, RAD51, RAD51C, RAD9A, RAD9B, RCC1, REC8, RGS12, RNF212, RNF212B, RRS1, RSPH1, SGO1, SMC1A, SMC1B, SS18L1, STAG3, SUN2, SUV39H1, SYCE1, SYCE1L, SYCE2, SYCE3, SYCP1, SYCP2,
SYCP3, SYN1, TEX11, TEX12, TOPBP1, TTN, TUBG1, UBE2I, WAPL

Set: GO:0000794
